# Cancer stem cells, Brain

Organism: Homo sapiens
Source: ScType database
Tissue: Brain

Expressed markers (6):
- FUT4 (fucosyltransferase 4)
- MSI1 (musashi RNA binding protein 1)
- NES (nestin)
- PROM1 (prominin 1)
- SOX2 (SRY-box transcription factor 2)
- THY1 (Thy-1 cell surface antigen)
